Relations of Homo sapiens SLC39A2 in curated interaction databases, through Pathway Commons

SLC39A2 interacts with AQP1 (IntAct/BioGRID) [PMID 32296183]; AQP6 (IntAct/BioGRID) [PMID 32296183]; ARL13B (IntAct/BioGRID) [PMID 32296183]; BCL2L2 (IntAct/BioGRID) [PMID 32296183]; BCL2L2-PABPN1 (IntAct/BioGRID) [PMID 32296183]; BTN2A2 (IntAct/BioGRID) [PMID 32296183]; C3orf52 (IntAct/BioGRID) [PMID 32296183]; C4orf3 (IntAct/BioGRID) [PMID 32296183]; CD79A (IntAct/BioGRID) [PMID 32296183]; CLCA4 (BioGRID) [PMID 32296183]; CNR2 (IntAct/BioGRID) [PMID 32296183]; COL4A5 (IntAct/BioGRID) [PMID 32296183]; COMT (IntAct/BioGRID) [PMID 32296183]; CREB3L1 (IntAct/BioGRID) [PMID 32296183]; CXCR2 (IntAct/BioGRID) [PMID 32296183]; CYB561 (IntAct/BioGRID) [PMID 32296183]; EHHADH (IntAct/BioGRID) [PMID 32296183]; EMC6 (IntAct/BioGRID) [PMID 32296183]; FAM3C (IntAct) [PMID 32296183]; FCER1G (BioGRID) [PMID 32296183]; FXYD3 (IntAct/BioGRID) [PMID 32296183]; FXYD6 (IntAct/BioGRID) [PMID 32296183]; FZD7 (IntAct) [PMID 32296183]; GJA8 (IntAct/BioGRID) [PMID 32296183]; GPR152 (IntAct/BioGRID) [PMID 32296183].
SLC39A2 interacts with GPR42 (IntAct/BioGRID) [PMID 32296183]; KCNAB1 (HPRD) [PMID 10477520]; KCNAB2 (HPRD) [PMID 10477520]; LY6G6C (IntAct/BioGRID) [PMID 32296183]; MFSD6 (IntAct/BioGRID) [PMID 32296183]; MS4A13 (IntAct/BioGRID) [PMID 32296183]; NRM (IntAct) [PMID 32296183]; PLN (IntAct/BioGRID) [PMID 32296183]; PNLIPRP1 (IntAct/BioGRID) [PMID 32296183]; PRKCZ (HPRD) [PMID 10477520]; SEC22A (IntAct/BioGRID) [PMID 32296183]; SLC18A1 (IntAct/BioGRID) [PMID 32296183]; SLC30A2 (IntAct/BioGRID) [PMID 32296183]; SLC30A8 (IntAct/BioGRID) [PMID 32296183]; SLC39A1 (HPRD) [PMID 10477520]; SLC39A9 (IntAct/BioGRID) [PMID 32296183]; SLC66A1 (IntAct/BioGRID) [PMID 32296183]; SLC7A1 (IntAct/BioGRID) [PMID 32296183]; SSMEM1 (IntAct/BioGRID) [PMID 32296183]; ST6GAL2 (IntAct/BioGRID) [PMID 32296183]; STATH (IntAct/BioGRID) [PMID 32296183]; TMEM107 (IntAct/BioGRID) [PMID 32296183]; TMEM14B (IntAct/BioGRID) [PMID 32296183]; TMEM229B (IntAct/BioGRID) [PMID 32296183]; TMEM237 (IntAct/BioGRID) [PMID 32296183].
SLC39A2 interacts with TMEM54 (IntAct/BioGRID) [PMID 32296183]; TMEM60 (IntAct/BioGRID) [PMID 32296183]; TMEM86A (IntAct/BioGRID) [PMID 32296183]; TRHR (IntAct/BioGRID) [PMID 32296183]; TUBA8 (BioGRID) [PMID 32296183]; UBE2J1 (IntAct) [PMID 32296183]; UPK1B (IntAct/BioGRID) [PMID 32296183]; VAMP5 (IntAct) [PMID 32296183]; YIPF6 (IntAct/BioGRID) [PMID 32296183].